Organism: Homo sapiens
Source: miEAA, miRPathDB GO Biological process mature

microRNAs (3):
hsa-miR-146a-5p, hsa-miR-21-5p, hsa-miR-487b-3p

microRNA set: positive regulation of tumor necrosis factor production
